# increased pancreas tumor incidence

Organism: Mus musculus
Source: Mouse Genome Informatics, Mammalian Phenotype annotations of single-gene genotypes

greater than the expected number of neoplams in the pancreas occurring in a specific population in a given time period

Genes whose perturbation gives this phenotype (8):
- Gcgr (glucagon receptor): Gcgr<tm1Jcp>/Gcgr<tm1Jcp> PMID:21853126
- Men1 (multiple endocrine neoplasia 1): Men1<tm1.1Ctre>/Men1<+> PMID:11158604; Men1<tm1Ctre>/Men1<+> PMID:11158604; Men1<tm1.1Ctre>/Men1<+> PMID:17409423; 1 more
- Ndrg2 (N-myc downstream regulated gene 2): Ndrg2<tm1Kmori>/Ndrg2<+> PMID:24569712
- Nsmce2 (NSE2/MMS21 homolog, SMC5-SMC6 complex SUMO ligase): Nsmce2<Gt(AA0032)Wtsi>/Nsmce2<+> PMID:26443207
- Pcsk2 (proprotein convertase subtilisin/kexin type 2): Pcsk2<tm1Dfs>/Pcsk2<tm1Dfs> PMID:24456331
- Sirt2 (sirtuin 2): Sirt2<tm1.1Cxd>/Sirt2<tm1.1Cxd> PMID:22014574
- Tnk1 (tyrosine kinase, non-receptor, 1): Tnk1<tm1Sksuf>/Tnk1<+> PMID:18974114
- Trp53 (transformation related protein 53): Trp53<tm1Tyj>/Trp53<+> PMID:11696456

Further genes annotated to more specific terms (5):
Bap1, Prdx1, Bhlha15, Hic1, Cul9

Identifier: MP:0009153
Synonyms: increased pancreas tumour incidence
Parent terms: is a abnormal pancreas morphology; is a increased gland tumor incidence
Child terms with annotated genes: increased pancreatic acinar cell carcinoma incidence (1); increased pancreas adenoma incidence (6); increased pancreatic ductal adenocarcinoma incidence (1); increased pancreatic islet cell carcinoma incidence (3)
